Organism: Mus musculus
Source: Gene Ontology annotations
Aspect: biological process
Evidence codes: IDA direct assay; NAS non-traceable author statement

Genes annotated directly (11):
- Ap3d1 (adaptor-related protein complex 3, delta 1 subunit): involved in, IDA PMID:16760431
- Trappc1 (trafficking protein particle complex 1): involved in, NAS PMID:27066478
- Trappc10 (trafficking protein particle complex 10): involved in, NAS PMID:27066478
- Trappc13 (trafficking protein particle complex 13): involved in, NAS PMID:27066478
- Trappc2 (trafficking protein particle complex 2): involved in, NAS PMID:27066478
- Trappc2l (trafficking protein particle complex 2L): involved in, NAS PMID:27066478
- Trappc3 (trafficking protein particle complex 3): involved in, NAS PMID:27066478
- Trappc4 (trafficking protein particle complex 4): involved in, NAS PMID:27066478
- Trappc5 (trafficking protein particle complex 5): involved in, NAS PMID:27066478
- Trappc6b (trafficking protein particle complex 6B): involved in, NAS PMID:27066478
- Trappc9 (trafficking protein particle complex 9): involved in, NAS PMID:27066478

Complexes and other annotated entities (1):
- TRAPP II complex: involved in, NAS PMID:27066478

Further genes annotated to more specific terms (24):
Lrrk2, Mapk15, Trappc6a, Trappc12, Mia3, Preb, Klhl12, Ap3m2, Tfg, Tmed9, Trappc11, Gbf1, Arfgap2, Sar1b, Ap3b2, Ap3s2, Arfgap3, Pdcd6, Pef1, Cul3, Sar1a, Trappc8, Ap3s1, Sec16a

GO term: vesicle coat assembly
A protein coat is added to the vesicle to form the proper shape of the vesicle and to target the vesicle for transport to its destination.
Identifier: GO:0006901
Synonyms: vesicle coating
Parent terms: is a vesicle organization; part of vesicle budding from membrane
Child terms with annotated genes: synaptic vesicle coating (5); Golgi transport vesicle coating (4); COPII vesicle coat assembly (22)
